Organism: Xenopus laevis
Source: Alliance of Genome Resources disease annotations
Evidence codes: IEA electronic annotation

Associated genes (1):
- smarcal1.L (SNF2 related chromatin remodeling annealing helicase 1 L homeolog): implicated via orthology, IEA based on SMARCAL1 (Hsa)

Disease: Schimke immuno-osseous dysplasia
A spondyloepiphyseal dysplasia characterized by short stature with hyperpigmented macules, unusual facies, proteinuria with progressive renal failure, lymphopenia with recurrent infections, and cerebral ischaemia. It has material basis in mutations in the SMARCAL1 gene.
Identifier: DOID:0060490
Synonyms: immunoosseous dysplasia Schimke type; Schimke immunoosseous dysplasia; Schimke syndrome; SIOD; SMARCAL1-RELATED DISORDER; spondyloepiphyseal dysplasia - nephrotic syndrome
Parent terms: is a autosomal recessive disease; is a spondyloepimetaphyseal dysplasia; is a nephrotic syndrome; is a arteriosclerosis; is a primary immunodeficiency disease; is a pulmonary embolism
